# TNFRSF25

Organism: Homo sapiens
Source: Harmonizome dataset MSigDB Cancer Gene Co-expression Modules
Set type: co-expressed gene
Association: gene-gene associations by co-expression of genes across collections of microarray samples
Measurement: gene expression by microarray or RNA-seq

tumor necrosis factor receptor superfamily, member 25. The protein encoded by this gene is a member of the TNF-receptor superfamily. This receptor is expressed preferentially in the tissues enriched in lymphocytes, and it may play a role in regulating lymphocyte homeostasis. This receptor has been shown to stimulate NF-kappa B activity and regulate cell apoptosis. The signal transduction of this receptor is mediated by various death domain containing adaptor proteins. Knockout studies in mice suggested the role of this gene in the removal of self-reactive T cells in the thymus. Multiple alternatively spliced transcript variants of this gene encoding distinct isoforms have been reported, most of which are potentially secreted molecules. The alternative splicing of this gene in B and T cells encounters a programmed change upon T-cell activation, which predominantly produces full-length, membrane bound isoforms, and is thought to be involved in controlling lymphocyte proliferation induced by T-cell activation. [provided by RefSeq, Jul 2008] (NCBI Entrez Gene Database, 8718)

Genes (279):
PLEKHB1, BMP10, PIK3CB, SLC30A3, AKAP3, AQP5, MYO9B, MSL3, TMSB4Y, BAHD1, NFX1, TNFRSF25, PTPRS, HMHB1, C1orf216, ITPR2, RUNX1, CPZ, AFF2, BRD1, STK17A, IVL, GGT5, KANK2, UBE4B,
GPATCH8, ADCYAP1, NRTN, CD8B, GPR19, ARFGEF2, CDK5R1, NOAZFP, PIGR, NEURL1, ADCY3, SLC4A8, PRKACA, COX6A2, ATP2B2, AMMECR1, RREB1, GNPAT, FSHB, PARVB, TBC1D22A, CYP11A1, TENM4, BCL2, MFN1,
CYP2A6, GRK4, PIAS2, PAX8, RPS6KB2, PAXIP1, ADRA1B, ZNF500, SLC17A7, CMA1, SEMA4D, FRYL, RBBP8, NF1, AANAT, WT1, DKK4, PHF10, CYP2D6, TBX1, WNT10B, PCBP3, RASSF1, GPR15, ARHGEF12,
GLE1, TGOLN2, FNTB, ZNF710, MMACHC, NPPA, BNIP1, SLC4A3, POLR2K, NFIC, POU6F1, CTRL, ENTREP1, AMFR, ABO, SLC13A2, LDLRAD4, CCKAR, DEPDC5, EML3, DPT, TMEM94, SLC22A6, CLOCK, PVR,
CNTN6, CNTN2, LBP, BTD, LSM12, HCRT, AQP7, KRT33B, MSX1, MYT1, ZNF592, KAZN, TLN2, CLPX, TMEM11, MYC, PRSS16, CD3E, SIX3, SYT5, ADAMTSL2, RIMS2, HTR4, CNKSR1, NCKIPSD,
ATP10B, MC5R, RFC5, SDC3, MLN, ABCB9, SLC24A1, GSTM5, AGER, LTK, FDXR, HAUS5, TBX5, JAK3, MPZL2, EIF5B, THRA, KRT33A, RHBDL1, DRC3, LOC166994, HTR1B, IKBKE, ATP6V0A2, HABP4,
TUBGCP4, ZNF157, MLANA, SNRNP27, ESR1, ITPKB, ZKSCAN3, SEZ6L, CRHR1, SLC22A24, DOK1, ETV3, DAPK2, LPGAT1, ECE2, SLC5A2, CD40, TBX19, LMO1, TNP1, CYP2E1, BARX2, ARSL, TBXT, F7,
SOCS6, KRT86, WDR62, COLQ, HSPB2, ARL3, PSD, ARNT, NUDT13, MUC3B, MT4, EFNA2, MYOZ3, SLC12A4, DNAJC16, TACC2, CRCP, PML, MPP2, SLC16A5, JAG1, MAGEA9, NGFR, SYNJ2, PCGF1,
CEP135, TAF12, ELAVL2, TSPYL1, SSTR5, ATP8A2, JRK, KRT1, ABCA1, KLHL18, TM4SF5, IL13, SLC46A3, GRIK5, POU4F1, IGHMBP2, PTH1R, FAT2, SULT4A1, CALCOCO1, MC2R, CRYAA, KYAT1, IPCEF1, GJB5,
NXPE3, SLC2A1, SLC30A1, ATRX, SCAPER, FLT1, CD6, SPTB, ELL2, SLC18A1, HTR7, ZBTB40, PIGB, EXTL3, PAX9, SRSF8, NFRKB, RALYL, POU6F2, SLC6A9, VKORC1, IRF2, MUSK, PLXNA3, HOXD4,
UGT2B15, CBARP, PSG1, ITIH4, GREM1, RPH3A, LTBP4, KAT8, FUT6, CYP19A1, FLJ16124, BCL3, SPEF1, IMPA1, DDX11, NOS2, PAX7, PPIL2, FOSL1, GRIP2, SRPK3, DGCR5, TRIM66, HNF1A, P2RY10,
IGSF9B, CAMK2G, MDM2, MYH2

Link: http://www.broadinstitute.org/gsea/msigdb/cards/MORF_TNFRSF25
